NOP14-AS1
Homo sapiens, Enrichr library lncHUB lncRNA Co-Expression

Set type: genes whose expression correlates most with the named gene across public RNA-seq samples
Resource: https://amp.pharm.mssm.edu/lnchub/

Genes (100):
- ABHD16B (abhydrolase domain containing 16B)
- ALKBH4 (alkB homolog 4, lysine demethylase)
- ARMC5 (armadillo repeat containing 5)
- BLOC1S4 (biogenesis of lysosomal organelles complex 1 subunit 4)
- BRMS1 (BRMS1 transcriptional repressor and anoikis regulator)
- C11orf68 (chromosome 11 open reading frame 68)
- CCDC142 (coiled-coil domain containing 142)
- CCDC71 (coiled-coil domain containing 71)
- CCDC85B (coiled-coil domain containing 85B)
- CHCHD5 (coiled-coil-helix-coiled-coil-helix domain containing 5)
- CHMP6 (charged multivesicular body protein 6)
- CLBA1 (clathrin binding box of aftiphilin containing 1)
- CLMB (calcimembrin)
- CPLANE2 (ciliogenesis and planar polarity effector complex subunit 2)
- CTBP1 (C-terminal binding protein 1)
- DDX28 (DEAD-box helicase 28)
- DNAJC30 (DnaJ heat shock protein family (Hsp40) member C30)
- DOHH (deoxyhypusine hydroxylase)
- DRAP1 (DR1 associated protein 1)
- DUS2 (dihydrouridine synthase 2)
- EIF2B2 (eukaryotic translation initiation factor 2B subunit beta)
- EXOSC4 (exosome component 4)
- FAM86C1P (family with sequence similarity 86 member C1, pseudogene)
- FDX2 (ferredoxin 2)
- FKBPL (FKBP prolyl isomerase like)
- GPATCH3 (G-patch domain containing 3)
- GPN2 (GPN-loop GTPase 2)
- GRK4 (G protein-coupled receptor kinase 4)
- HMOX2 (heme oxygenase 2)
- HPS6 (HPS6 biogenesis of lysosomal organelles complex 2 subunit 3)
- HRAS (HRas proto-oncogene, GTPase)
- HTT (huntingtin)
- ILKAP (ILK associated serine/threonine phosphatase)
- INO80B (INO80 complex subunit B)
- JMJD7 (jumonji domain containing 7)
- JMJD8 (jumonji domain containing 8)
- KAT5 (lysine acetyltransferase 5)
- KCTD11 (potassium channel tetramerization domain containing 11)
- KLC3 (kinesin light chain 3)
- KRT14 (keratin 14)
- LETM1 (leucine zipper and EF-hand containing transmembrane protein 1)
- LRPAP1 (LDL receptor related protein associated protein 1)
- MAEA (macrophage erythroblast attacher, E3 ubiquitin ligase)
- MLST8 (MTOR associated protein MLST8)
- MRPL28 (mitochondrial ribosomal protein L28)
- MRPL53 (mitochondrial ribosomal protein L53)
- MYL5 (myosin light chain 5)
- NAA80 (N-alpha-acetyltransferase 80, NatH catalytic subunit)
- NAIF1 (nuclear apoptosis inducing factor 1)
- NELFA (negative elongation factor complex member A)
- NFKBIL1 (NFKB inhibitor like 1)
- NLRX1 (NLR family member X1)
- NOP14 (NOP14 nucleolar protein)
- NT5C (5', 3'-nucleotidase, cytosolic)
- NUDT18 (nudix hydrolase 18)
- NUDT22 (nudix hydrolase 22)
- OTUB1 (OTU deubiquitinase, ubiquitin aldehyde binding 1)
- OXLD1 (oxidoreductase like domain containing 1)
- PEX14 (peroxisomal biogenesis factor 14)
- PHF23 (PHD finger protein 23)
- PIGG (phosphatidylinositol glycan anchor biosynthesis class G (EMM blood group))
- PLSCR3 (phospholipid scramblase 3)
- POLR2L (RNA polymerase II, I and III subunit L)
- PTDSS2 (phosphatidylserine synthase 2)
- RAB38 (RAB38, member RAS oncogene family)
- RABGGTA (Rab geranylgeranyltransferase subunit alpha)
- REXO4 (RNA exonuclease 4)
- RGS12 (regulator of G protein signaling 12)
- RHOD (ras homolog family member D)
- RIN1 (Ras and Rab interactor 1)
- RING1 (ring finger protein 1)
- RNF4 (ring finger protein 4)
- RPS6KA4 (ribosomal protein S6 kinase A4)
- SART1 (spliceosome associated factor 1, recruiter of U4/U6.U5 tri-snRNP)
- SH2D5 (SH2 domain containing 5)
- SLC66A1 (solute carrier family 66 member 1)
- SLC75A1 (solute carrier family 75 member 1)
- STUB1 (STIP1 homology and U-box containing protein 1)
- SURF2 (surfeit 2)
- SWI5 (SWI5 homologous recombination repair protein)
- TAF6L (TATA-box binding protein associated factor 6 like)
- TIGD5 (tigger transposable element derived 5)
- TIMM22 (translocase of inner mitochondrial membrane 22)
- TMEM129 (transmembrane protein 129, E3 ubiquitin ligase)
- TMEM222 (transmembrane protein 222)
- TMEM234 (transmembrane protein 234)
- TMEM256-PLSCR3 (TMEM256-PLSCR3 readthrough (NMD candidate))
- TNIP2 (TNFAIP3 interacting protein 2)
- TRMT44 (tRNA methyltransferase 44 homolog)
- TRMT61A (tRNA methyltransferase 61A)
- TSR3 (TSR3 ribosome maturation factor)
- TSSC4 (tumor suppressing subtransferable candidate 4)
- UBXN1 (UBX domain protein 1)
- UFSP1 (UFM1 specific peptidase 1)
- VPS18 (VPS18 core subunit of CORVET and HOPS complexes)
- WDR24 (WD repeat domain 24)
- ZBTB49 (zinc finger and BTB domain containing 49)
- ZNF408 (zinc finger protein 408)
- ZNF581 (zinc finger protein 581)
- ZNHIT2 (zinc finger HIT-type containing 2)
